Diffuse panbronchiolitis
Homo sapiens, Harmonizome dataset CTD Gene-Disease Associations

Diffuse panbronchiolitis is a rare chronic inflammatory obstructive pulmonary disease primarily affecting the respiratory bronchioles throughout both lungs and inducing sinobronchial infection. Onset occurs in the second to fifth decade of life and manifests by chronic cough, exertional dyspnea, and sputum production. Most patients also have chronic paranasal sinusitis (Orphanet Rare Disease Ontology, Orphanet_171700)

Link: http://ctdbase.org/detail.go?type=disease&acc=MESH:C536174
Set type: disease
Association: gene-disease associations by manual literature curation
Measurement: association by literature curation

Genes (1):
MUCL3
